Gene list: NR0B1
Organism: Homo sapiens
Source: Harmonizome dataset ChEA Transcription Factor Targets
Set type: transcription factor
Association: target gene-transcription factor associations from low-throughput or high-throughput transcription factor functional studies
Measurement: association by data aggregation
nuclear receptor subfamily 0, group B, member 1. This gene encodes a protein that contains a DNA-binding domain. The encoded protein acts as a dominant-negative regulator of transcription which is mediated by the retinoic acid receptor. This protein also functions as an anti-testis gene by acting antagonistically to Sry. Mutations in this gene result in both X-linked congenital adrenal hypoplasia and hypogonadotropic hypogonadism. [provided by RefSeq, Jul 2008] (NCBI Entrez Gene Database, 190)
Link: http://www.ncbi.nlm.nih.gov/gene/190

Genes (1582):
SELENOH, MBP, CDC42EP3, PRDX2, TBC1D9, LETMD1, RNF2, COX10, CFP, REST, NXPH3, FOXM1, RHBDD2, HELLS, CASQ2, RDH5, NWD1, MMP11, SP3, INVS, SPINT1, GAD1, TBL1XR1, RGS14, UTRN,
DEDD, ZBTB40, SOX15, PCDHGC5, TP53BP1, KIFC1, UTF1, FBXL19, ACO2, CNTN2, MSC, H1-1, RTP4, ENC1, C16orf54, SIRPA, SLC44A2, THNSL2, STARD5, TRAP1, ZFP36L1, DUSP4, SEMA4D, HAGH, MED19,
OSR2, RPP25, ZSCAN10, TNFSF13, BTG2, ATP1A1, SLC47A1, ACTG1, YWHAG, ULK1, MYCN, JADE2, SUN2, PEX2, FRS2, A2M, CITED2, RAD23A, CAPNS1, TK1, RPS26, SLC35F2, NEFL, PBX2, ECHDC2,
C1QA, PTGES2, ASXL1, PSMB3, TRPT1, BSDC1, MAG, KATNAL1, OGDH, HK3, LRPPRC, LPIN1, LOC102723903, KMT5C, CALR, HSPA12A, PCDHB12, SLC7A9, IGF2BP3, CDK6, PIM1, HOXB13, LAMA1, PCDH8, GJB4,
FOXA1, CHD9, ICMT, GLI1, NEUROG1, EFNB3, RTEL1, ACTRT3, RPS6KA3, TMEM60, ARHGAP9, TIMM22, TDRD3, ATP1A3, NFIB, BRWD1, UCK2, LY75, UPP1, TGIF1, SRMS, EPS8L2, GPA33, TWSG1, HES3,
ANKRD6, RAB18, ATG2A, PEF1, CMAS, KCNS3, DNAH14, LGR6, RUVBL2, PHC1, TMEM38A, GAD2, CASP3, MAN1B1, KDM5B, UBC, ASH2L, RB1CC1, HLA-A, OAT, IGFBP2, INAVA, NOTCH1, FLRT3, LDHB,
SH2B3, TFCP2L1, PPDPF, PARP16, LRRN2, HMMR, SDHC, SREBF2, MPST, NSUN4, GSTA4, CRK, SORBS1, COX5B, SBNO2, ABHD3, GUCA2A, SHMT1, TRIM25, VCL, SOX7, RIF1, SKOR1, SYNCRIP, NYAP1,
SPRED1, LHX5, DENND2B, FN1, UBA3, ANKRD37, AARS2, TIPARP, RETSAT, NDUFV2, SAMM50, WWOX, GJB3, SLC25A40, ETFRF1, OPTC, SLC7A7, SAMD4B, MOV10, SPARC, PPP1R14D, SOX2, SLC25A5, GNA12, MTIF3,
MEF2D, HNRNPH1, RDX, AKAP1, UQCR10, SUSD6, CDC7, TEPSIN, DPYSL4, MPZ, TRMT61A, ELOVL6, SERBP1, HOOK2, C19orf47, TANGO2, ZMAT5, CASTOR1, PLEKHF1, DDIT4, EMG1, NUDT4, SULF2, ATAD2B, MGST3,
MTSS1, VPS11, TCL1A, RHOA, RASA4, SPMAP1, FASTKD5, HSD17B11, UNC50, NABP1, UHRF2, LPAR4, GSC, ISLR2, EDN1, ARV1, NECTIN3, AMPD3, SLC23A2, REEP3, MASP2, TULP3, CRABP2, LMBR1, PER2,
DISC1, PPFIBP2, DLGAP3, VEGFC, ZFP3, ARL5B, LY6G6E, DLL4, NDOR1, GSTT2, TMEM145, C1QC, PURA, MSI2, STK35, CALCOCO2, SLC3A2, FAM181B, TMC6, IFITM5, CDNF, SCD, TBX3, KAT2A, DENND2C,
CCDC85A, SCRT1, CCDC187, GMFG, EPHX2, HADH, RYR2, CCDC38, ISCA1, CABLES2, COBLL1, DST, CDH24, EPHA2, NUP50, ANKRD9, WRAP53, ADO, ELMO1, ADCY1, ANKLE2, CCDC93, MIEF2, AGTRAP, CD38,
UBOX5, FAM110A, GRN, C1QL1, RMND5B, DRAM2, HSP90AB1, EVX1, KLF9, MVP, HHAT, ATP5PF, PGAP6, FMNL1, CTSB, HYAL1, PAGR1, PDE6A, PLEKHG5, UBE2T, STAP2, SLC6A6, SESN2, S1PR2, PPP4R3A,
ACADM, ABHD11, FBXO39, TCEA3, COX5A, H1-0, TONSL, DHCR7, NPHP4, IL11RA, TMEM131, ZNF148, CPT1A, SPRY2, GSE1, ATP6V0B, UBXN2A, CCNT2, AGPAT1, ECT2, VIM, TICAM1, NUFIP2, PAX6, ANO6,
RHD, SIRT3, F13B, CDKN1B, GPR12, SPIC, FABP3, PIGW, TTC24, SARS1, FOLR1, RAB20, GCN1, TAL1, HS3ST3B1, ABCC5, BBOF1, SLC2A9, CDH1, ATP5MG, ZIC2, OAS2, DNMT3A, HES1, SNX11,
TTK, NUMBL, ZMYND12, HESX1, NUDT19, RAB3IL1, GID8, HNRNPDL, OXT, SMNDC1, MTVR2, ALKBH7, TTPA, SEMA4B, CAVIN3, PPP1R14B, SLC44A3, SLC30A3, SMG1, CFAP100, LDB1, LRRC75B, ZNF704, TPD52, KANK4,
RUSC2, PDGFB, NCOR2, SLC12A4, TBC1D10B, PIGV, SEMA4G, TAGLN2, SNRNP200, DUSP12, H2AX, CA5A, TLNRD1, EPHA10, BMP4, ABCG1, GPSM3, RBM14, COMT, FAHD1, ZFP28, PDLIM1, CYP2S1, GZMM, JAKMIP1,
ETFDH, FXYD2, ZNF280C, G0S2, IP6K1, GSTP1, SLC41A1, KISS1, BMERB1, PLIN3, MMP14, TFAP2C, RPS14, EMC8, PAICS, TNIP1, GASK1B, CNN3, ATAT1, ALPL, MIB2, PCNX4, GALT, MOCOS, CRIPTO,
TNFAIP8, ACKR3, SFTPD, RAC2, TEX264, GGT1, MFRP, TAGLN3, ZFAT, SDR9C7, RASSF1, KMO, TRIM8, FBLN1, TBXT, PLK3, RPL17, MPIG6B, C20orf96, NUCKS1, SAA3P, ELMOD3, POU2F3, AVPI1, METTL26,
TSEN34, MAGI1, ID2, USE1, SLC28A1, ASPM, RSAD1, H3C11, NADSYN1, DNAJC4, NBL1, TOB1, PIPOX, COX6C, TMEM39A, LYRM1, ENAH, TXNDC12, COX14, NDUFAF3, FRAT1, PABPC4, PDGFC, NKG7, ARRB1,
CLCF1, ID1, SHROOM3, ADAMTS4, PLA2G10, STK11, SLC25A36, TLR3, NANOS3, DBF4, H2AC11, SLC19A2, PYGM, SDHB, ATXN7L2, SNX18, EBF2, RBM41, RPAP1, BAIAP2, ZNF655, HOXA11, INTS3, MAP2, ERAS,
ATP5F1B, WIZ, ADGRA2, MAX, PDIA5, SLC39A4, KLK3, OPLAH, CKB, ENTPD5, PTDSS2, SARS2, TRAM2, HS6ST1, PORCN, INSYN1, NOTCH4, FBXO42, ZNF593, B3GNT7, TRAPPC5, TRIM46, ACO1, TP53INP1, USP5,
TMC8, GATA6, PRDX6, SUMO2, CDC34, MCL1, PMEPA1, DCUN1D3, MTNR1A, SLC26A9, TMEM161B, MRPL52, ADGRG1, DYNLT4, GBP1, TP53, TBXAS1, ZNF428, TSPAN17, SRC, SIX2, KAT7, CKS2, MKRN1, PTF1A,
FBXO31, RABIF, PICK1, SLC39A14, PHF24, ATG14, DIPK1B, FTSJ1, FBXL15, FZD10, TCF15, IGF2R, MRPL37, RAB8A, SLC12A7, KCNU1, TIGAR, SLC19A3, POU3F1, FUBP3, PDXK, ARMCX1, NACA, APOBEC1, IL6ST,
ZNF444, GCAT, RITA1, PBXIP1, NEUROD1, XRN2, NEK2, KIT, CORO2B, SLC37A2, VAT1, MPC1, ANKRD10, HOXC12, ETV5, MYH14, CAVIN1, ITPK1, CREB3, RHOF, SCGB3A1, RIPK3, NCEH1, TCP11, C18orf32,
PDCL3, ERP44, KCNF1, MACO1, MBTPS2, MSRB2, SLC11A1, EPHB3, SPINDOC, SCN1B, CST3, KLK1, RNASEL, ELAVL2, KCNS2, FNDC11, COBL, IRAG2, FGF1, NT5DC3, ZNF106, RHEBL1, GRTP1, PPP1R15B, TLE6,
ASIC4, WNT8A, PRIMPOL, SUMO3, SPC25, ACTR6, RNF5, TINAGL1, KRT17, TUFT1, PPIL2, NDUFA12, HCST, SIX3, AQP5, SZRD1, RAB4B, FLII, PIP4K2A, CEND1, H2BC26, MB21D2, PLCB3, DDIT4L, RBBP5,
PBLD, MME, GLUL, UBE2B, WDFY3, AMMECR1L, FGF5, NMT2, NRSN2, CDC42EP4, METTL23, HIVEP1, KYAT1, IRX4, RTL8B, GOT1, ZNF205, PCDHB13, BTF3L4, CD81, ATG9B, SLIT2, SH3BP1, ABCG2, ARL6IP5,
KHDC3L, ANKRD39, PLEKHG3, NRSN1, ARHGAP22, FBXO44, SOCS3, CD164, TRIM62, ATP5F1E, TOMM40L, BEST3, CMTM1, BRK1, ERICH3, HDAC7, RELL1, PHACTR1, EPB41, ASNS, RPL7A, LPP, KLHDC7A, COMTD1, USP10,
MGRN1, ZNF394, FBXO2, MICOS13, RBPMS2, C16orf46, PAFAH1B3, DALRD3, SATB1, DIDO1, CCDC87, SHF, EVA1A, SLC27A2, EPHA4, IZUMO4, GNPNAT1, ATP6V0C, ACP6, DDAH1, AP1G2, ERO1A, CDKN1A, MLXIPL, PCCB,
NDUFS7, SLC6A1, TCF3, PPP1R16A, TLE5, AMT, HMG20B, AKAP8, MCRIP2, GEMIN4, NFATC3, ARHGAP12, TAAR2, RNF135, EIF1, PIP5K1C, SALL2, TRIB3, NOSTRIN, METTL15, PARP1, ADAM19, MGAT3, NKX2-2, PDGFA,
CMKLR2, CCN1, BRF1, PDK1, FGF18, KIF18A, MAGI3, PAK1IP1, C1QTNF6, CLPS, LDLRAD4, SMS, CTSF, GMNN, CDCA3, YPEL2, ASAP3, UTP11, POU2F1, CBX7, NSUN6, MZF1, UCHL1, SLC25A4, ZNF395,
BHLHE40, LAPTM5, ALG13, HPDL, RARG, GABPA, SEPSECS, TCAM1P, TMEM14C, FASTKD1, SLCO5A1, SMIM7, HROB, SLC29A2, MSMO1, APOC1, ACADS, ZIC5, DUSP3, TESK1, TPRN, TMEM177, RUNDC3A, ACTB, DPH3,
ATCAY, SDHD, OCEL1, TMEM37, UFD1, CTNNA1, ZFR2, PIGQ, MAP1LC3B, FGF4, CCR6, BDNF, EVL, EMILIN1, NIBAN1, CA3, ENO1, ITPKA, SLC6A7, MLLT11, UCK1, DNER, ARMC12, NPTX2, CYRIB,
USP21, DNAI7, TJP2, CCDC68, FOXD3, DDAH2, ZC3HAV1, AKAP12, MIS18BP1, PATL1, KCNH7, PTCH1, RNF10, SOX13, SHC4, TRIM34, C8orf74, BCAT2, EPHB4, SPATA2L, TTYH3, TEX36, CDK2AP2, SLC7A3, LASP1,
RAF1, IFITM1, HEXB, IFITM2, ATPAF1, WSB2, SGO1, NID2, MB, DGKE, STYXL2, CDC45, ENPP4, STMN2, RCOR2, ATP2A2, CDKL3, PITPNM1, LYPLA1, EPCIP, BDKRB1, HOXA9, ICAM1, ATP11B, CCT4,
NODAL, ADPGK, GOLM1, MOBP, SFMBT2, ONECUT1, RFX4, C1QTNF5, SLC6A8, FAM91A1, TMEM135, EHD1, FUNDC1, THBS2, NKIRAS2, HAND1, GLIS2, MREG, ACYP2, KLK15, TBX20, HINFP, TNNT3, NECTIN1, PRMT8,
PLXNB1, EIF4EBP3, ATP5MC1, NAV1, ABHD17C, MSRA, PTGFRN, PRDX3, TM4SF5, PPCS, HAS3, RIGI, LRRC34, PTCD3, MAFB, CDH3, COQ5, CCHCR1, EEIG1, FAM13C, MYH9, SLC52A3, DHCR24, PPP1R9B, SLC9A2,
GPD1, BCL2A1, TSPAN9, ASB16, HMGCR, MYL7, CYP4F3, NFKBIA, SLC13A2, STK38, HCK, CPSF4L, AHDC1, HMX3, TSPAN15, MAPKAPK2, ZFP36, FBXL6, NKAIN4, NOXO1, KIRREL2, NCK2, ADGRE5, PDPN, ATG10,
MOB4, TMX2, HLF, SECISBP2, OAS1, LMBRD2, STAC2, AK1, RANGRF, SLC25A3, BAZ2A, RBBP7, PPTC7, USP1, TMEM253, SATB2, PADI2, GIPC2, SULT4A1, CCKAR, SCARA5, LURAP1L, FGR, BCL11B, CEP70,
ENOPH1, OTOP1, SERTAD3, MRAS, MYO5A, TMOD3, CALU, PRPS1, PPIF, SPIRE2, LMAN2, MTRF1L, GAPDH, SYNGR4, NRP1, NAA80, NOTCH3, PDIK1L, MEN1, HEXIM1, TTLL6, TFRC, PGM2, HSPA2, SPP1,
MPZL1, PCGF1, NTN1, PARK7, GBP5, PANK1, BLVRA, ANP32A, CTDSP1, VWA3A, TGIF2, FBXO6, PPP2R5B, SOX30, PPP1R10, PTGER1, PSRC1, DOCK1, ROR1, SRD5A3, TNRC18, ATP5MC3, RND3, AFMID, CERS6,
SNX10, STMN1, SYNGR3, IST1, H3C1, APOE, TLE2, MPHOSPH8, USP48, IRF6, ARF1, RNF44, SPSB4, MPND, BIRC2, PEX5, HAUS4, RNASEH2A, RPS10, PDPK1, WNT16, H4C1, GFER, DZIP1, E2F4,
ST8SIA1, MYBPH, USP43, SPC24, DGKZ, MYL11, PSAP, STMN3, GYS1, CD55, ANKMY2, SLC29A1, HYPK, SH2B1, HEG1, TUBB3, UBALD2, MRPS12, LYRM9, GOT2, SLC4A9, NDUFS2, IDUA, HAUS1, ZFP57,
MIDN, BAK1, ATP10D, CAMK2N1, EPHB2, FGFBP1, NRG4, CSRNP1, PHYH, NKX2-3, ATP1B1, NEUROG2, RASGRP2, SMARCD2, TLX2, SMC3, FLCN, MRM1, NDST1, SUN1, LRRTM3, RPL19, NDUFAF5, CCP110, SPPL3,
THRA, PPIP5K1, KRT222, NDUFB4, TBX10, REN, MAP2K3, TDH, PTPN12, SF3B4, PLTP, SETDB1, KNG1, NKAIN3, IFFO2, SLC44A4, TSC22D4, GLRX2, NINL, SNAP23, TCEA1, NR0B1, OLIG2, STAT5A, CDX1,
TXNRD2, NCBP3, CCDC127, VEGFB, IDH1, MFSD12, RTL8A, CHRNA4, TTL, DNAJC21, EDN2, SOCS2, RPL36, TCF19, KLF2, PRAF2, PPP1R3B, HYAL3, SLC12A9, UBE2C, G2E3, GATAD2A, CCN2, UNC13A, PTGER2,
UGT1A5, GSTM2, GNA11, PGLYRP1, DPPA3, CDC25A, FAAH, OGT, MALL, TMEM70, HSPA5, HS6ST2, PCDHGC4, SPAG7, CCDC57, SPRED2, TMEFF1, HIVEP3, LAMC2, ANKRD52, SLC4A8, KDM2B, IRF2BPL, SULF1, GDF3,
HSPA14, ATN1, DPYS, RNF185, TRIM7, RAX, HOXA2, CNGA1, MECOM, PM20D1, ENPP3, DUSP1, LRRC2, CCNE1, FLNB, FLT3, DSN1, CTBP2, STEAP3, ARL15, KANSL3, TFPI, C11orf91, ETFA, FOS,
ENSA, SPATS1, CDK5RAP1, PAK4, ZNF616, RPA2, BGLAP, GRPEL1, DYRK3, FOXO1, OXNAD1, GADD45G, SIVA1, RAD9A, B4GALT6, RCAN1, COA5, EIF4E, FBXO27, RARB, PGK1, STRA8, TBL1X, PGLS, TICRR,
DHRS3, PCOLCE, MESD, CACNB1, AP1S1, C22orf15, TTC16, CABP1, MMP9, HADHA, PSMD13, CRISPLD2, ENPP7, SLC16A6, WASF3, PHF5A, EXOC3L1, LIFR, PARVB, GHDC, JAGN1, NOLC1, INHA, SLC20A1, DYNC2I2,
MYO7B, PAFAH2, DUSP6, EZH1, ID3, MEX3C, NELFA, PKM, SDHA, TAB1, TP53INP2, GPRC5A, PFKP, KCNH2, CELF2, OLFML2A, APOA2, MSX2, SURF6, EPHX3, GRAMD2A, ANO9, PKIA, C3orf62, U2SURP,
ATP5F1A, LEFTY1, AMACR, CFC1, MSH6, FSCN1, MLLT6, RERG, DPYSL2, TUBB2B, ATP5F1C, HOXB4, SEC61G, NDUFB6, HEMK2, SCARB2, CYB5R5, BCAM, RAB34, KLHL21, BCL9L, AKAP19, ISL1, PARP6, ATG101,
SLC25A1, DDIT3, DEDD2, BECN1, TM7SF2, PGAM1, BCL3, PIKFYVE, LMLN, TJP3, GDAP1L1, CAMK2G, CPLX1, AP5S1, SLC15A1, E2F2, KHDRBS3, ATOH1, USP44, TSC2, SLC5A11, WFDC2, BMF, SNCG, ZNF526,
EOGT, MMP23B, RPL37A, CHPT1, LEFTY2, DRC9, PHTF2, GSTA2, AMDHD2, FYRD1, ABCB8, FANCD2OS, DNAAF9, PTTG1IP, PLD4, PNRC2, GTPBP4, GJB5, ADIPOR2, EMC10, HSPA9, ELL3, CD37, ETV4, RNF182,
EIF4E1B, NDC1, KYAT3, PLIN2, RNASE4, HOXC10, COX20, BZW2, SCD5, BRD2, SLC44A1, RNASEH2B, JUNB, SRP14, FOXH1, SALL4, ALDH1B1, SHISA2, NACC2, JARID2, ARSA, CLTC, MBOAT7, MTUS1, SLC26A2,
TAF8, TNFRSF13C, PROP1, IMPA2, PDGFRB, PSD, TMCO4, VDAC1, CDCP2, RCN1, SET, DNAJC27, AARD, SGK1, RAB38, PSEN2, FTSJ3, CALHM2, TBC1D13, CERKL, RLIM, NFE2L2, SFRP1, SLC68A1, KCNN1,
KCNH3, ACCS, STUB1, MRPS23, OAZ2, SAMTOR, KIFC3, TLE3, METTL17, SLC2A3, MYBL2, ZKSCAN5, MATCAP1, ADRA2A, ZNF212, HMGA1, SELENOK, PHETA1, ZMYND8, FBN2, H2AC25, C9orf152, DPH2, JAK3, R3HDM1,
LIPH, GBX2, SEPHS2, RAB12, NDRG4, LY6G6D, ZNF146, VMAC, CDK5R2, FCHSD2, TMEM11, SACM1L, MYNN, ALDH1L1, TIMM8B, TMEM143, RND2, MTMR12, COL4A2, GRK3, RNF4, TSSK3, LY6G6C, CHRM4, SUSD2,
IL17RD, AQP3, CRKL, FEM1B, GRSF1, BASP1, STRM, MAT2A, RAI1, NANOG, ESRP1, DLL1, GPR139, CBX1, PTGR2, PLA2G15, ATP5PO, ADCY4, PLSCR1, KIN, GATD1, RAB30, FBXO15, ZFYVE28, ZFP42,
ZNRD2, SLCO4A1, MT3, PCDH1, C17orf67, CIDEC, POU5F1, GABBR1, BANP, SMAP2, NR2E3, ESRRA, SPTBN2, EMB, PPM1K, CX3CL1, MCEMP1, CSRP1, TCN2, DCLK2, PAQR4, GPR152, CABCOCO1, CCDC60, HADHB,
DHX35, CIAO3, EYA1, RREB1, PPOX, GPC4, CABYR, PDLIM4, TUBA3C, GRHL3, PDHB, MEOX1, ASS1, FREM2, MAPK4, THRAP3, TXLNG, CDIN1, ITGAV, AGER, SGPL1, SMAD7, CD180, CXCR4, SERF2,
ARHGEF19, NOCT, ZCCHC7, BNIP1, IRF9, OTX2, DGCR8, CEPT1, ACKR5, NFATC4, SHCBP1L, FRYL, WNT11, RYBP, NET1, UQCRC1, RPL23A, SOS1, RIN2, GNA13, EIF3L, SPRY4, UFM1, TRH, CHCHD10,
DDX54, SLC25A39, CXCL14, DIXDC1, ACP5, PLEKHG2, NADK
